# deferens

Organism: Homo sapiens
Source: Harmonizome dataset GeneRIF Biological Term Annotations
Set type: biological term
Association: gene-biological term associations from literature-supported statements describing functions of genes
Measurement: association by literature curation

Genes (17):
CD52, CFTR, CRISP3, CYP4F8, DMBT1, EDNRA, FOLR1, OPRD1, OPRK1, OPRM1, PDE5A, PTGES, PTGS2, SEMG2, SLC6A2, SPAM1, TGFB1
